Organism: Homo sapiens
Source: TransmiR v3, ChIP-seq

Level 1: binding at a predicted promoter (288):
hsa-let-7a-2, hsa-let-7c, hsa-mir-100, hsa-mir-10392, hsa-mir-10393, hsa-mir-10394, hsa-mir-10395, hsa-mir-10396a, hsa-mir-10396b, hsa-mir-10397, hsa-mir-10398, hsa-mir-10399, hsa-mir-10400, hsa-mir-10401, hsa-mir-10522, hsa-mir-10523, hsa-mir-10525, hsa-mir-10526, hsa-mir-1179, hsa-mir-1184-1, hsa-mir-1184-2, hsa-mir-1184-3, hsa-mir-1199, hsa-mir-1205, hsa-mir-1206,
hsa-mir-1207, hsa-mir-12114, hsa-mir-12115, hsa-mir-12117, hsa-mir-12118, hsa-mir-12119, hsa-mir-12121, hsa-mir-12122, hsa-mir-12126, hsa-mir-12127, hsa-mir-12128, hsa-mir-12129, hsa-mir-12130, hsa-mir-12132, hsa-mir-12133, hsa-mir-12135, hsa-mir-12136, hsa-mir-1225, hsa-mir-1234, hsa-mir-1250, hsa-mir-125b-1, hsa-mir-125b-2, hsa-mir-126, hsa-mir-1268a, hsa-mir-1271,
hsa-mir-128-1, hsa-mir-1282, hsa-mir-1288, hsa-mir-129-2, hsa-mir-1302-10, hsa-mir-1302-2, hsa-mir-1302-3, hsa-mir-1302-5, hsa-mir-1302-9, hsa-mir-132, hsa-mir-1469, hsa-mir-146b, hsa-mir-1470, hsa-mir-149, hsa-mir-1538, hsa-mir-181a-2, hsa-mir-181b-2, hsa-mir-181c, hsa-mir-181d, hsa-mir-1843, hsa-mir-190a, hsa-mir-1915, hsa-mir-193b, hsa-mir-196b, hsa-mir-197,
hsa-mir-1976, hsa-mir-200a, hsa-mir-200b, hsa-mir-203b, hsa-mir-212, hsa-mir-219a-1, hsa-mir-22, hsa-mir-2355, hsa-mir-23a, hsa-mir-24-2, hsa-mir-26b, hsa-mir-27a, hsa-mir-301a, hsa-mir-30a, hsa-mir-3124, hsa-mir-3132, hsa-mir-3141, hsa-mir-3143, hsa-mir-3148, hsa-mir-3159, hsa-mir-3178, hsa-mir-3180-1, hsa-mir-3180-2, hsa-mir-3180-3, hsa-mir-3180-4,
hsa-mir-3180-5, hsa-mir-3182, hsa-mir-3183, hsa-mir-3184, hsa-mir-3188, hsa-mir-3189, hsa-mir-3190, hsa-mir-3193, hsa-mir-3195, hsa-mir-3196, hsa-mir-3199-1, hsa-mir-320b-1, hsa-mir-320e, hsa-mir-330, hsa-mir-335, hsa-mir-338, hsa-mir-342, hsa-mir-345, hsa-mir-3529, hsa-mir-3622a, hsa-mir-3622b, hsa-mir-3646, hsa-mir-3648-1, hsa-mir-3648-2, hsa-mir-3649,
hsa-mir-3650, hsa-mir-365a, hsa-mir-3661, hsa-mir-3678, hsa-mir-3679, hsa-mir-3714, hsa-mir-3907, hsa-mir-3908, hsa-mir-3909, hsa-mir-3913-1, hsa-mir-3913-2, hsa-mir-3915, hsa-mir-3919, hsa-mir-3927, hsa-mir-3928, hsa-mir-4256, hsa-mir-4284, hsa-mir-4287, hsa-mir-4289, hsa-mir-429, hsa-mir-4290, hsa-mir-4298, hsa-mir-4304, hsa-mir-4312, hsa-mir-4314,
hsa-mir-4322, hsa-mir-4420, hsa-mir-4425, hsa-mir-4435-2, hsa-mir-4442, hsa-mir-4457, hsa-mir-4466, hsa-mir-4473, hsa-mir-4474, hsa-mir-4477b, hsa-mir-4486, hsa-mir-4492, hsa-mir-4496, hsa-mir-449a, hsa-mir-449b, hsa-mir-449c, hsa-mir-4505, hsa-mir-4508, hsa-mir-4514, hsa-mir-4516, hsa-mir-4520-2, hsa-mir-4530, hsa-mir-454, hsa-mir-4632, hsa-mir-4638,
hsa-mir-4645, hsa-mir-4648, hsa-mir-4660, hsa-mir-4666a, hsa-mir-4669, hsa-mir-4671, hsa-mir-4674, hsa-mir-4678, hsa-mir-4683, hsa-mir-4709, hsa-mir-4710, hsa-mir-4712, hsa-mir-4716, hsa-mir-4734, hsa-mir-4737, hsa-mir-4740, hsa-mir-4746, hsa-mir-4754, hsa-mir-4757, hsa-mir-4767, hsa-mir-4783, hsa-mir-5004, hsa-mir-5087, hsa-mir-5188, hsa-mir-548aa-2,
hsa-mir-548as, hsa-mir-548f-2, hsa-mir-548f-3, hsa-mir-548f-5, hsa-mir-548s, hsa-mir-548v, hsa-mir-548z, hsa-mir-550a-1, hsa-mir-551a, hsa-mir-563, hsa-mir-568, hsa-mir-5684, hsa-mir-5692b, hsa-mir-5692c-2, hsa-mir-5693, hsa-mir-5696, hsa-mir-5703, hsa-mir-587, hsa-mir-603, hsa-mir-604, hsa-mir-606, hsa-mir-6073, hsa-mir-6089-1, hsa-mir-6090, hsa-mir-6129,
hsa-mir-629, hsa-mir-639, hsa-mir-651, hsa-mir-6510, hsa-mir-6511a-2, hsa-mir-6529, hsa-mir-657, hsa-mir-661, hsa-mir-670, hsa-mir-6716, hsa-mir-6717, hsa-mir-6720, hsa-mir-6724-1, hsa-mir-6724-2, hsa-mir-6724-3, hsa-mir-6724-4, hsa-mir-6730, hsa-mir-6731, hsa-mir-6732, hsa-mir-675, hsa-mir-6765, hsa-mir-6770-2, hsa-mir-6784, hsa-mir-6791, hsa-mir-6794,
hsa-mir-6796, hsa-mir-6799, hsa-mir-6805, hsa-mir-6821, hsa-mir-6825, hsa-mir-6829, hsa-mir-6833, hsa-mir-6835, hsa-mir-6842, hsa-mir-6858, hsa-mir-6859-2, hsa-mir-6872, hsa-mir-6873, hsa-mir-6880, hsa-mir-6883, hsa-mir-6887, hsa-mir-6888, hsa-mir-7-2, hsa-mir-7112, hsa-mir-7155, hsa-mir-718, hsa-mir-7844, hsa-mir-7845, hsa-mir-7846, hsa-mir-7847,
hsa-mir-7973-2, hsa-mir-7976, hsa-mir-8058, hsa-mir-8076, hsa-mir-92b, hsa-mir-938, hsa-mir-9718, hsa-mir-9851, hsa-mir-9898, hsa-mir-9899, hsa-mir-9903, hsa-mir-9986, hsa-mir-99a

Level 2: binding at a promoter supported by high-throughput data (746):
hsa-mir-4633, hsa-mir-3160-1, hsa-mir-4779, hsa-mir-2116, hsa-mir-4766, hsa-mir-4306, hsa-mir-362, hsa-mir-98, hsa-mir-3120, hsa-mir-4672, hsa-mir-940, hsa-mir-33b, hsa-mir-486-1, hsa-mir-3198-1, hsa-mir-4479, hsa-mir-4677, hsa-mir-4684, hsa-mir-4688, hsa-mir-620, hsa-mir-4434, hsa-mir-6808, hsa-mir-593, hsa-mir-6850, hsa-mir-141, hsa-mir-6801,
hsa-mir-4653, hsa-mir-6865, hsa-mir-4747, hsa-mir-5690, hsa-mir-500a, hsa-mir-4685, hsa-mir-4449, hsa-mir-4503, hsa-mir-548c, hsa-mir-2277, hsa-mir-1287, hsa-let-7f-1, hsa-mir-4646, hsa-mir-4512, hsa-mir-4786, hsa-mir-636, hsa-mir-6515, hsa-mir-3684, hsa-mir-4519, hsa-mir-3912, hsa-mir-6778, hsa-mir-1302-4, hsa-mir-3139, hsa-mir-600, hsa-mir-4742,
hsa-mir-6810, hsa-mir-7110, hsa-mir-6125, hsa-mir-6855, hsa-let-7a-1, hsa-mir-1273g, hsa-mir-4733, hsa-mir-3179-1, hsa-mir-614, hsa-mir-5192, hsa-mir-664a, hsa-mir-18a, hsa-mir-6133, hsa-mir-6081, hsa-mir-193a, hsa-mir-4701, hsa-mir-4274, hsa-mir-3136, hsa-mir-542, hsa-mir-648, hsa-mir-7974, hsa-mir-578, hsa-mir-8073, hsa-mir-6734, hsa-mir-148b,
hsa-mir-6758, hsa-mir-4469, hsa-mir-6854, hsa-mir-3926-1, hsa-mir-4753, hsa-mir-5009, hsa-mir-5047, hsa-mir-941-4, hsa-mir-29b-2, hsa-mir-628, hsa-mir-6793, hsa-mir-4738, hsa-mir-4651, hsa-mir-6834, hsa-mir-1248, hsa-mir-941-2, hsa-mir-5000, hsa-mir-744, hsa-mir-1255b-2, hsa-let-7i, hsa-mir-3690-1, hsa-mir-27b, hsa-mir-4763, hsa-mir-4326, hsa-mir-6885,
hsa-mir-581, hsa-mir-3115, hsa-mir-1255a, hsa-mir-6837, hsa-mir-671, hsa-mir-4673, hsa-mir-586, hsa-mir-550a-2, hsa-mir-4515, hsa-mir-4725, hsa-mir-3140, hsa-mir-6752, hsa-mir-3653, hsa-mir-6772, hsa-mir-6728, hsa-mir-8075, hsa-mir-4802, hsa-mir-6740, hsa-mir-5583-2, hsa-mir-103a-2, hsa-mir-424, hsa-mir-19b-1, hsa-mir-4799, hsa-mir-3666, hsa-mir-637,
hsa-mir-3158-1, hsa-mir-556, hsa-mir-452, hsa-mir-3175, hsa-mir-4458, hsa-mir-6871, hsa-mir-10a, hsa-mir-6743, hsa-mir-4258, hsa-mir-569, hsa-mir-125a, hsa-mir-548am, hsa-mir-4485, hsa-mir-6079, hsa-mir-3654, hsa-mir-935, hsa-mir-34a, hsa-mir-5095, hsa-mir-3153, hsa-mir-3621, hsa-mir-3121, hsa-mir-4777, hsa-mir-6739, hsa-mir-6737, hsa-mir-3917,
hsa-mir-4424, hsa-mir-3944, hsa-mir-6505, hsa-mir-567, hsa-mir-4668, hsa-mir-548ac, hsa-mir-4635, hsa-mir-196a-2, hsa-mir-3202-1, hsa-mir-4691, hsa-mir-6786, hsa-mir-30b, hsa-mir-3127, hsa-mir-5006, hsa-mir-558, hsa-mir-425, hsa-mir-555, hsa-mir-4707, hsa-mir-4730, hsa-mir-6827, hsa-mir-95, hsa-mir-188, hsa-mir-548aw, hsa-mir-4422, hsa-mir-6838,
hsa-mir-3671, hsa-mir-1303, hsa-mir-1244-1, hsa-mir-4315-1, hsa-mir-6862-1, hsa-mir-3179-4, hsa-mir-766, hsa-mir-1284, hsa-mir-6776, hsa-mir-196a-1, hsa-mir-4504, hsa-mir-500b, hsa-mir-4749, hsa-mir-30c-1, hsa-mir-4655, hsa-mir-548ar, hsa-mir-6741, hsa-mir-4690, hsa-mir-3609, hsa-mir-26a-2, hsa-mir-20a, hsa-mir-423, hsa-mir-378j, hsa-mir-210, hsa-mir-4768,
hsa-mir-1910, hsa-mir-2861, hsa-mir-3133, hsa-mir-3941, hsa-mir-8086, hsa-mir-339, hsa-mir-3199-2, hsa-mir-6771, hsa-mir-4642, hsa-mir-5088, hsa-mir-378g, hsa-mir-3936, hsa-mir-6769a, hsa-mir-4800, hsa-mir-582, hsa-mir-6851, hsa-mir-21, hsa-mir-30e, hsa-mir-499a, hsa-mir-6806, hsa-mir-6769b, hsa-mir-876, hsa-mir-4785, hsa-mir-3688-2, hsa-mir-3651,
hsa-mir-4758, hsa-mir-1229, hsa-mir-4292, hsa-mir-1306, hsa-mir-1291, hsa-mir-6847, hsa-mir-760, hsa-mir-6792, hsa-mir-93, hsa-mir-29c, hsa-mir-6748, hsa-mir-1262, hsa-mir-583, hsa-mir-5194, hsa-mir-455, hsa-mir-6859-3, hsa-mir-1276, hsa-mir-574, hsa-mir-203a, hsa-mir-4308, hsa-mir-589, hsa-mir-643, hsa-mir-3652, hsa-mir-4729, hsa-mir-3680-1,
hsa-mir-6845, hsa-mir-7111, hsa-mir-4681, hsa-mir-4741, hsa-mir-5581, hsa-mir-3126, hsa-mir-6789, hsa-mir-941-5, hsa-mir-5189, hsa-mir-3165, hsa-mir-3161, hsa-mir-6816, hsa-mir-6721, hsa-mir-3975, hsa-mir-6812, hsa-mir-6878, hsa-mir-92a-1, hsa-mir-623, hsa-mir-4315-2, hsa-mir-6726, hsa-mir-4427, hsa-mir-4769, hsa-mir-1322, hsa-mir-4723, hsa-mir-7161,
hsa-mir-140, hsa-mir-7106, hsa-mir-548l, hsa-mir-130b, hsa-mir-5582, hsa-mir-99b, hsa-let-7b, hsa-mir-3691, hsa-mir-4498, hsa-mir-1226, hsa-mir-4658, hsa-mir-6884, hsa-mir-3155a, hsa-mir-6124, hsa-mir-6848, hsa-mir-24-1, hsa-mir-224, hsa-mir-4687, hsa-mir-4750, hsa-mir-1908, hsa-let-7a-3, hsa-mir-5706, hsa-mir-609, hsa-mir-103a-1, hsa-mir-6750,
hsa-mir-1273c, hsa-mir-1537, hsa-mir-4761, hsa-mir-576, hsa-mir-8057, hsa-mir-6780a, hsa-mir-4435-1, hsa-mir-4793, hsa-mir-4664, hsa-mir-4680, hsa-mir-6783, hsa-mir-3973, hsa-mir-4640, hsa-mir-1281, hsa-mir-3135a, hsa-mir-640, hsa-mir-548t, hsa-mir-4720, hsa-mir-3150a, hsa-mir-8055, hsa-mir-4489, hsa-mir-491, hsa-mir-6780b, hsa-mir-3960, hsa-mir-6746,
hsa-mir-624, hsa-mir-6846, hsa-mir-939, hsa-mir-6790, hsa-mir-3655, hsa-mir-3620, hsa-mir-3134, hsa-mir-4727, hsa-mir-641, hsa-mir-7706, hsa-mir-6751, hsa-mir-8072, hsa-mir-6892, hsa-mir-6844, hsa-mir-6509, hsa-mir-151a, hsa-mir-554, hsa-mir-29b-1, hsa-mir-548a-3, hsa-mir-4706, hsa-mir-6759, hsa-mir-658, hsa-mir-3605, hsa-mir-3162, hsa-mir-6764,
hsa-mir-548k, hsa-mir-361, hsa-mir-25, hsa-mir-6075, hsa-mir-6785, hsa-mir-1272, hsa-mir-1286, hsa-mir-1268b, hsa-mir-106b, hsa-mir-1293, hsa-mir-559, hsa-mir-5787, hsa-mir-5089, hsa-mir-6719, hsa-mir-3146, hsa-mir-532, hsa-mir-6511a-1, hsa-mir-548j, hsa-mir-16-1, hsa-mir-4263, hsa-mir-31, hsa-mir-769, hsa-mir-1294, hsa-mir-191, hsa-mir-4667,
hsa-mir-3200, hsa-mir-6823, hsa-mir-6754, hsa-mir-6787, hsa-mir-4637, hsa-mir-943, hsa-mir-652, hsa-mir-7851, hsa-mir-5090, hsa-mir-6513, hsa-mir-6763, hsa-mir-7114, hsa-mir-4441, hsa-mir-33a, hsa-mir-4765, hsa-mir-1278, hsa-mir-3656, hsa-mir-6822, hsa-let-7e, hsa-mir-7157, hsa-mir-2110, hsa-mir-3939, hsa-mir-6863, hsa-mir-921, hsa-mir-5585,
hsa-mir-6807, hsa-mir-6735, hsa-mir-6729, hsa-mir-6506, hsa-mir-3177, hsa-mir-548at, hsa-mir-6757, hsa-mir-4257, hsa-mir-1292, hsa-mir-4467, hsa-mir-4525, hsa-mir-1249, hsa-mir-5096, hsa-mir-4482, hsa-mir-6804, hsa-mir-4296, hsa-mir-7-1, hsa-mir-4522, hsa-mir-6802, hsa-mir-7856, hsa-mir-4307, hsa-mir-6797, hsa-mir-1301, hsa-mir-4744, hsa-mir-7113,
hsa-mir-6840, hsa-mir-6889, hsa-mir-6756, hsa-mir-4698, hsa-mir-6514, hsa-mir-6864, hsa-mir-101-1, hsa-mir-5187, hsa-mir-7641-2, hsa-mir-29a, hsa-mir-6876, hsa-mir-5193, hsa-mir-664b, hsa-mir-8077, hsa-mir-1256, hsa-mir-933, hsa-mir-6890, hsa-mir-3181, hsa-mir-4480, hsa-mir-7705, hsa-mir-6893, hsa-mir-626, hsa-mir-3610, hsa-mir-5094, hsa-mir-7109,
hsa-mir-1236, hsa-mir-6895, hsa-mir-4748, hsa-mir-198, hsa-mir-6770-3, hsa-mir-3192, hsa-mir-6862-2, hsa-mir-4782, hsa-mir-1305, hsa-mir-4639, hsa-mir-6782, hsa-mir-6839, hsa-mir-6830, hsa-mir-4722, hsa-mir-6511b-2, hsa-mir-32, hsa-mir-638, hsa-mir-3692, hsa-mir-4724, hsa-mir-15a, hsa-mir-3128, hsa-mir-1266, hsa-mir-2278, hsa-mir-17, hsa-mir-3197,
hsa-mir-4999, hsa-mir-19a, hsa-mir-6824, hsa-mir-630, hsa-mir-3176, hsa-mir-6874, hsa-mir-3658, hsa-mir-765, hsa-mir-619, hsa-mir-4700, hsa-mir-1273f, hsa-mir-548al, hsa-mir-4534, hsa-mir-1238, hsa-mir-6770-1, hsa-mir-501, hsa-mir-937, hsa-mir-761, hsa-mir-3940, hsa-mir-3164, hsa-mir-378a, hsa-mir-6813, hsa-mir-6894, hsa-mir-4796, hsa-mir-484,
hsa-mir-4755, hsa-mir-6836, hsa-mir-6767, hsa-mir-1254-1, hsa-mir-6853, hsa-mir-3619, hsa-mir-873, hsa-mir-877, hsa-mir-580, hsa-mir-7107, hsa-mir-3677, hsa-mir-4285, hsa-mir-4695, hsa-mir-4459, hsa-mir-6070, hsa-mir-4797, hsa-mir-6826, hsa-mir-4499, hsa-mir-625, hsa-mir-1233-2, hsa-mir-6762, hsa-mir-3978, hsa-mir-502, hsa-mir-1183, hsa-mir-3173,
hsa-mir-590, hsa-mir-6749, hsa-mir-6753, hsa-mir-135b, hsa-mir-2909, hsa-mir-4731, hsa-mir-6886, hsa-mir-6132, hsa-mir-3614, hsa-mir-6736, hsa-mir-3657, hsa-mir-548u, hsa-mir-1181, hsa-mir-6781, hsa-mir-1289-1, hsa-mir-15b, hsa-mir-346, hsa-mir-6891, hsa-mir-3116-1, hsa-mir-6738, hsa-mir-5010, hsa-mir-6832, hsa-mir-320a, hsa-mir-6755, hsa-mir-6820,
hsa-mir-1237, hsa-mir-1204, hsa-mir-6779, hsa-mir-6849, hsa-mir-4665, hsa-mir-4295, hsa-mir-1277, hsa-mir-548au, hsa-mir-1273d, hsa-mir-2467, hsa-mir-3607, hsa-mir-8066, hsa-mir-548o-2, hsa-mir-4775, hsa-mir-139, hsa-mir-183, hsa-mir-627, hsa-mir-101-2, hsa-mir-1539, hsa-mir-4444-1, hsa-mir-634, hsa-mir-8063, hsa-mir-612, hsa-mir-6501, hsa-mir-96,
hsa-mir-4500, hsa-mir-6857, hsa-mir-4647, hsa-mir-4745, hsa-mir-6882, hsa-mir-644a, hsa-mir-1228, hsa-mir-6504, hsa-mir-942, hsa-mir-616, hsa-mir-5689, hsa-mir-320b-2, hsa-mir-6852, hsa-mir-647, hsa-mir-3680-2, hsa-mir-6508, hsa-mir-4676, hsa-mir-548d-1, hsa-mir-4654, hsa-mir-6775, hsa-mir-4641, hsa-mir-4453, hsa-mir-4517, hsa-mir-562, hsa-mir-548aq,
hsa-mir-642a, hsa-mir-505, hsa-mir-6511b-1, hsa-mir-4523, hsa-mir-6803, hsa-mir-1343, hsa-mir-4743, hsa-mir-3137, hsa-mir-579, hsa-let-7f-2, hsa-mir-301b, hsa-mir-564, hsa-mir-4440, hsa-mir-16-2, hsa-mir-4470, hsa-mir-922, hsa-mir-7150, hsa-mir-584, hsa-mir-107, hsa-mir-3922, hsa-mir-4798, hsa-mir-8064, hsa-mir-6766, hsa-mir-378d-2, hsa-mir-632,
hsa-mir-601, hsa-mir-23b, hsa-mir-6831, hsa-mir-6866, hsa-mir-6733, hsa-mir-591, hsa-mir-450a-2, hsa-mir-365b, hsa-mir-4714, hsa-mir-6798, hsa-mir-3157, hsa-mir-659, hsa-mir-4721, hsa-mir-450a-1, hsa-mir-6084, hsa-mir-3122, hsa-mir-4260, hsa-mir-1227, hsa-mir-3942, hsa-mir-182, hsa-mir-503, hsa-mir-6747, hsa-mir-1178, hsa-mir-4728, hsa-mir-4784,
hsa-mir-5587, hsa-mir-6869, hsa-mir-1914, hsa-mir-924, hsa-mir-6800, hsa-mir-711, hsa-mir-613, hsa-mir-544b, hsa-mir-607, hsa-mir-6761, hsa-mir-7703, hsa-mir-1180, hsa-mir-4659a, hsa-mir-1302-11, hsa-mir-1290, hsa-mir-4663, hsa-mir-553, hsa-mir-6860, hsa-mir-5001, hsa-mir-340, hsa-mir-2276, hsa-mir-3198-2, hsa-let-7g, hsa-mir-6512, hsa-mir-660,
hsa-mir-621, hsa-mir-4804, hsa-let-7d, hsa-mir-5687, hsa-mir-6870, hsa-mir-4657, hsa-mir-6727, hsa-mir-597, hsa-mir-186, hsa-mir-6859-1, hsa-mir-7108, hsa-mir-6745, hsa-mir-3618, hsa-mir-5584, hsa-mir-3174, hsa-mir-6773, hsa-mir-3613, hsa-mir-3916, hsa-mir-3064, hsa-mir-4448, hsa-mir-5003, hsa-mir-450b, hsa-mir-5091, hsa-mir-6742, hsa-mir-1825,
hsa-mir-4751, hsa-mir-6819, hsa-mir-5697, hsa-mir-8085, hsa-mir-1285-1, hsa-mir-3662, hsa-mir-4762, hsa-mir-6818, hsa-mir-550a-3, hsa-mir-941-1, hsa-mir-6777, hsa-mir-30d, hsa-mir-615, hsa-mir-326, hsa-mir-6879, hsa-mir-4644, hsa-mir-6868, hsa-mir-1233-1, hsa-mir-4438, hsa-mir-4795, hsa-mir-6856, hsa-mir-941-3, hsa-mir-200c, hsa-mir-26a-1, hsa-mir-1304,
hsa-mir-1296, hsa-mir-185, hsa-mir-4726, hsa-mir-588, hsa-mir-6516, hsa-mir-4781, hsa-mir-548n, hsa-mir-1909, hsa-mir-3130-2, hsa-mir-4511, hsa-mir-611, hsa-mir-6861, hsa-mir-1307, hsa-mir-762, hsa-mir-28, hsa-mir-6875, hsa-mir-3611, hsa-mir-7854, hsa-mir-4771-2, hsa-mir-548e, hsa-mir-3138

Transcription factor: NPM1 (nucleophosmin 1)
